Joubert syndrome 25
Xenopus tropicalis, Alliance of Genome Resources disease annotations

A Joubert syndrome characterized by delayed psychomotor development, oculomotor apraxia, and molar tooth sign on brain MRI that has material basis in homozygous or compound heterozygous mutation in the CEP104 gene on chromosome 1p36.

Identifier: DOID:0110994
Synonyms: JBTS25
Parent terms: is a Joubert syndrome
Evidence codes: IEA electronic annotation

Associated genes (1):
- cep104 (centrosomal protein 104kDa): implicated via orthology, IEA based on CEP104 (Hsa)
